TRA2A
Homo sapiens, Harmonizome dataset Pathway Commons Protein-Protein Interactions

transformer 2 alpha homolog (Drosophila). This gene is a member of the transformer 2 homolog family and encodes a protein with several RRM (RNA recognition motif) domains. This phosphorylated nuclear protein binds to specific RNA sequences and plays a role in the regulation of pre-mRNA splicing. Alternatively spliced transcript variants have been found for this gene. [provided by RefSeq, Sep 2013] (NCBI Entrez Gene Database, 29896)

Link: http://www.ncbi.nlm.nih.gov/gene/29896
Set type: interacting protein
Association: protein-protein associations from low-throughput or high-throughput protein-protein interaction data
Measurement: association by data aggregation

Genes (910):
AAK1, AAMP, ACACA, ACADM, ACAT1, ACIN1, ACOX1, ACTA2, ACTB, ACTBL2, ACTN1, AGL, AGO1, AGO2, AGO3, AHCY, AHNAK, AHSA1, AIFM1, ALB, ALDH1B1, ALDH2, ALDH3A2, ALDH9A1, ALDOC,
ALYREF, AMPD1, ANAPC1, ANK2, ANKFY1, ANXA1, ANXA2, ANXA4, ANXA7, APOBEC3B, AQR, ARF1, ARG1, ATG16L1, ATG3, ATG4A, ATG4B, ATG7, ATP1A1, ATP1A2, ATP5F1A, ATP5F1B, ATP5F1C, ATP5MG, ATP5PO,
ATP6V1G2, AZGP1, BAG4, BARD1, BCAS2, BCKDHA, BCL2L2-PABPN1, BCLAF1, BEND5, BMI1, BRIX1, BUB3, BUD31, C11orf58, C18orf32, C19orf53, C1QBP, C8orf33, CAD, CALML5, CALR, CANX, CAPRIN1, CAPZB, CARM1,
CASC3, CAT, CBR3, CBS, CCDC9, CCT2, CCT3, CCT4, CCT5, CCT6A, CCT7, CCT8, CDC40, CDC5L, CDK2AP2, CDK4, CDK6, CDSN, CFL1, CHD4, CHTOP, CIRBP, CIZ1, CKAP4, CKB,
CLIC1, CLINT1, CLK3, CLTC, CLTCL1, CNN3, COA6, COPB1, COPS5, CORO1C, COXFA4, CPAP, CPSF1, CPSF6, CRABP1, CRKL, CRNKL1, CSDE1, CSNK2A1, CSNK2A2, CSTA, CSTB, CTPS1, CTSA, CTSD,
CUL3, CUL5, CUL9, CWC15, CWC22, CWF19L1, CYP2C8, CYP4Z2P, DAP3, DARS1, DAZAP1, DCD, DCXR, DDB1, DDOST, DDX1, DDX17, DDX20, DDX21, DDX24, DDX27, DDX39A, DDX39B, DDX3X, DDX41,
DDX5, DECR1, DECR2, DENND3, DGAT2L7P, DHRS2, DHX15, DHX30, DHX36, DHX57, DHX8, DHX9, DKC1, DLAT, DLD, DLST, DNAAF4, DNAJA1, DNAJA2, DNAJB1, DNAJC10, DNAJC7, DOCK7, DOK1, DOK7,
DPF2, DSC2, DSG1, DSG4, DSP, DUS3L, DUT, DYNC1H1, DYNC1LI1, EBNA1BP2, ECH1, EED, EEF1A1, EEF1A2, EEF1B2, EEF1D, EEF1G, EEF2, EFTUD2, EHHADH, EIF2AK2, EIF4A1, EIF4A3, EIF5A, EIF5A2,
EIF6, ELAVL1, EMG1, ENO1, ENO2, EPDR1, EPPK1, EPRS1, ERH, ERI1, EWSR1, EXOSC1, EXOSC10, EXOSC2, EXOSC3, EXOSC4, EXOSC9, EZH2, EZR, F7, F8, FAM91A1, FASN, FAU, FBL,
FKBP5, FLCN, FLG, FLG2, FLNA, FLNB, FLNC, FMR1, FNIP1, FOXK1, FOXK2, FTO, FTSJ3, FUS, FYCO1, FYTTD1, G3BP1, G3BP2, GABARAP, GABARAPL1, GABARAPL2, GAPDH, GAR1, GARS1, GART,
GFAP, GGH, GLA, GLO1, GM2A, GMDS, GMPPA, GMPS, GNL3, GPATCH8, GPC4, GPC6, GPI, GRB2, GRSF1, GRWD1, GSN, GSTP1, GTF2I, GTF3C3, GTPBP4, GUCY2F, GYG1, GYS1, H1-0,
H1-10, H1-2, H2AC1, H2AC4, H2AC7, H2AZ2, H2BC13, H2BC21, H2BC7, H3-4, H4C6, HACD3, HADHA, HADHB, HAT1, HDLBP, HERC2, HLA-B, HNRNPA0, HNRNPA1, HNRNPA2B1, HNRNPA3, HNRNPAB, HNRNPC, HNRNPCL1,
HNRNPD, HNRNPDL, HNRNPF, HNRNPH1, HNRNPH2, HNRNPH3, HNRNPK, HNRNPL, HNRNPLL, HNRNPM, HNRNPR, HNRNPU, HNRNPUL1, HNRNPUL2, HP1BP3, HPRT1, HSCB, HSD17B10, HSD17B4, HSD17B8, HSDL2, HSP90AA1, HSP90AA2P, HSP90AB1, HSP90AB2P,
HSP90B1, HSPA1B, HSPA1L, HSPA4, HSPA4L, HSPA5, HSPA6, HSPA7, HSPA8, HSPA9, HSPB1, HSPD1, HSPE1, HSPH1, HUWE1, HYOU1, IARS1, IGF2BP1, IGF2BP2, IGF2BP3, IGHG2, IGHM, IGKV1-5, IK, ILF2,
ILF3, IMPDH2, IPO5, IQCB1, IQGAP2, IQSEC1, IRGQ, IRS4, JUP, KARS1, KBTBD6, KCNH2, KEAP1, KHDRBS1, KHSRP, KLHL12, KPNA1, KPNA2, KPNB1, KRT1, KRT10, KRT13, KRT14, KRT16, KRT17,
KRT2, KRT24, KRT27, KRT3, KRT31, KRT33B, KRT35, KRT4, KRT5, KRT6A, KRT6B, KRT6C, KRT71, KRT75, KRT76, KRT77, KRT78, KRT80, KRT82, KRT85, KRT9, KYAT3, LANCL1, LARP1, LBP,
LBR, LDHA, LETM2, LGALS3BP, LGALS7B, LGMN, LIN7A, LLGL1, LMNA, LRPPRC, LRRC1, LRRC15, LRRC47, LSM2, LTV1, LUC7L2, LYAR, LYZ, MAGOH, MAGOHB, MAP1A, MAP1B, MAP1LC3A, MAP1LC3B, MAP1S,
MAP4, MAP7D1, MARK2, MARS1, MAT2A, MATR3, MCCC2, MCM3, MCM5, MDH2, MIF, MMP2, MOV10, MPP2, MRPS11, MRPS14, MRPS22, MSH6, MTAP, MTHFD1, MTHFD1L, MTPN, MTREX, MYBBP1A, MYCBP2,
MYH9, MYL6, MYO1B, NACA, NAP1L1, NAP1L4, NBR1, NCBP1, NCOA5, NCOA7, NCSTN, NEDD4, NEK1, NEK9, NFIA, NFKB1, NIF3L1, NIP7, NIPSNAP1, NIPSNAP2, NKRF, NME1, NOC3L, NOM1, NONO,
NOP2, NPM1, NSMAF, NUCLEOLIN, NUDT1, NUDT16L1, NUDT21, NUP210, NUP214, NUP88, NXF1, OAT, P4HB, PABPC1, PABPC4, PABPN1, PACS1, PAICS, PAIP2, PAXIP1, PCBD1, PCBP1, PCBP2, PCBP3, PCMT1,
PCNA, PDCD6, PDCD6IP, PDHB, PDIA3, PDIA6, PDXK, PEBP1, PECR, PEF1, PFN1, PFN2, PGAM2, PGAM5, PGK1, PHB1, PHB2, PHGDH, PIP, PKM, PKP1, PLEC, PLOD1, PLOD3, PLRG1,
PLS3, PNN, POF1B, POFUT2, POLDIP3, POLR1A, POLR2A, POLR2E, POLRMT, PPA1, PPIA, PPIE, PPP1CC, PPP2CA, PPP2R1A, PPP2R2B, PPP3CB, PRDX1, PRDX2, PRDX3, PRDX4, PRDX6, PRH2, PRKAA1, PRKAG1,
PRKAR2A, PRKCI, PRKCZ, PRKDC, PRMT1, PRMT5, PRP4K, PRPF19, PRPF38B, PRPF39, PRPF40A, PRPF6, PRPF8, PRPH, PRRC2C, PSMA6, PSMB1, PSMB2, PSMB5, PSMC3, PSMC4, PSME3, PSPC1, PTBP1, PTRH2,
PUF60, PURA, PWP1, PYGL, PYM1, QKI, QPCT, RAB11FIP5, RAB15, RAB1A, RAB33B, RAB39A, RAB3GAP2, RAB7A, RAE1, RALY, RANBP2, RANBP6, RASSF1, RASSF5, RBBP4, RBBP6, RBM12B, RBM14, RBM15,
RBM15B, RBM22, RBM25, RBM28, RBM3, RBM34, RBM39, RBM42, RBM4B, RBM8A, RBMX, RBMXL2, RCBTB1, RCC2, RCN2, RDX, RFC1, RFC2, RFC4, RFC5, RNF2, RNMT, RNPS1, RO60, RPA1,
RPF2, RPL10, RPL10A, RPL10L, RPL11, RPL12, RPL13, RPL13A, RPL14, RPL15, RPL17, RPL18, RPL18A, RPL19, RPL21, RPL22, RPL23, RPL23A, RPL24, RPL26, RPL26L1, RPL27, RPL27A, RPL28, RPL3,
RPL30, RPL31, RPL34, RPL35, RPL35A, RPL36, RPL37A, RPL38, RPL4, RPL5, RPL6, RPL7, RPL7A, RPL7L1, RPL8, RPLP0, RPLP1, RPLP2, RPN1, RPS10, RPS11, RPS13, RPS14, RPS15A, RPS16,
RPS17, RPS18, RPS19, RPS2, RPS20, RPS23, RPS24, RPS25, RPS26, RPS3, RPS4X, RPS4Y1, RPS5, RPS6, RPS7, RPS8, RPS9, RPTN, RRP1, RRS1, RSL1D1, RTCA, RTCB, RTRAF, RUVBL1,
RUVBL2, S100A11, S100A16, S100A8, S100A9, SAFB, SAFB2, SAMHD1, SAP18, SCAF1, SCRIB, SDHA, SDHB, SEC23A, SEC23B, SEC24A, SEC24B, SEC24C, SEC61A1, SELENBP1, SEPTIN2, SEPTIN7, SERBP1, SERPINB13, SERPINB2,
SERPINB3, SERPINB4, SERPINH1, SET, SF1, SF3A1, SF3B1, SF3B2, SF3B3, SF3B4, SFN, SFPQ, SHMT1, SLC16A1, SLC25A13, SLC25A3, SLC25A5, SLC25A6, SLIRP, SLK, SMARCA4, SMARCB1, SMARCC1, SMARCC2, SMC1A,
SND1, SNRNP200, SNRNP27, SNRNP40, SNRNP70, SNRPA, SNRPB, SNRPC, SNRPD1, SNRPD2, SNRPD3, SNRPE, SNRPF, SNRPG, SNU13, SNW1, SON, SPTAN1, SPTBN1, SQSTM1, SRP14, SRP9, SRPK2, SRPX, SRRM1,
SRRM2, SRRT, SRSF1, SRSF10, SRSF11, SRSF12, SRSF2, SRSF3, SRSF4, SRSF5, SRSF6, SRSF7, SRSF8, SRSF9, SSB, SSBP1, SSR4, STBD1, STIP1, STK3, STK4, STRAP, STRBP, SUMO1, SUMO2,
SUPT16H, SUZ12, SYNCRIP, TADA2A, TAF1, TAF15, TAF9, TAGLN2, TARDBP, TBC1D15, TBC1D2B, TCP1, TECR, TEFM, TENM3, TEX10, TF, TFG, TGM1, TGM3, THOC6, THRAP3, TIA1, TIAL1, TIMM50,
TMC1, TMED10, TMEM160, TNNT1, TNPO3, TNRC6B, TOP1, TP53, TPI1, TPR, TRA2B, TRAP1, TRIM21, TRIM28, TRIM41, TRIM45, TSLIG2, TSLIG3A, TSLIG3B, TSR1, TSR2, TTBK2, TTN, TUBA1B, TUBA1C,
TUBA3C, TUBA4A, TUBB, TUBB1, TUBB2A, TUBB4B, TUFM, TUT4, TXN, U2AF1, U2AF2, U2SURP, UBA5, UBA52, UBC, UBE2L3, UNC80, USP10, USP7, USP9X, VDAC2, VIM, VSIG8, VTN, WBP2,
WDFY3, WDR11, WDR45B, WDR48, WDR5, WDR62, WDR77, XAB2, XPNPEP3, XRCC5, XRCC6, XRN2, YAE1, YBX1, YBX3, YLPM1, YTHDC1, YTHDC2, YTHDF2, YWHAB, YWHAE, YWHAG, YWHAQ, YWHAZ, ZC3H11A,
ZC3H13, ZC3H14, ZC3H4, ZC3HAV1, ZC3HAV1L, ZCCHC8, ZNF207, ZNF326, ZNF510, ZNF638
